Organism: Rattus norvegicus
Source: miEAA, KEGG mature

microRNAs (21):
rno-let-7i-5p, rno-miR-144-3p, rno-miR-146a-5p, rno-miR-181c-5p, rno-miR-190a-5p, rno-miR-199a-5p, rno-miR-200a-3p, rno-miR-203a-3p, rno-miR-21-5p, rno-miR-24-3p, rno-miR-27a-3p, rno-miR-27b-3p, rno-miR-290, rno-miR-29a-3p, rno-miR-30c-1-3p, rno-miR-30e-5p, rno-miR-344b-1-3p, rno-miR-350, rno-miR-351-3p, rno-miR-384-5p, rno-miR-9a-5p

microRNA set: Chagas disease
